Lymphatic Endothelial Cell-Subcapsular Sinus Floor (id:373)
Homo sapiens, Enrichr library HuBMAP ASCT plus B augmented w RNAseq Coexpression

Set type: marker genes of a cell type
Resource: https://hubmapconsortium.github.io/ccf-asct-reporter/

Genes (104):
- ACOD1 (aconitate decarboxylase 1)
- ADAMDEC1 (ADAM like decysin 1)
- ANPEP (alanyl aminopeptidase, membrane)
- APOL1 (apolipoprotein L1)
- APOL6 (apolipoprotein L6)
- AQP9 (aquaporin 9)
- BCL2A1 (BCL2 related protein A1)
- BIRC3 (baculoviral IAP repeat containing 3)
- C3AR1 (complement C3a receptor 1)
- C5AR1 (complement C5a receptor 1)
- CARD16 (caspase recruitment domain family member 16)
- CARD6 (caspase recruitment domain family member 6)
- CASP1 (caspase 1)
- CASP4 (caspase 4)
- CASP5 (caspase 5)
- CCL2 (C-C motif chemokine ligand 2)
- CCL20 (C-C motif chemokine ligand 20)
- CCL3 (C-C motif chemokine ligand 3)
- CCL4 (C-C motif chemokine ligand 4)
- CCL4L2 (C-C motif chemokine ligand 4 like 2)
- CCL7 (C-C motif chemokine ligand 7)
- CCL8 (C-C motif chemokine ligand 8)
- CCR5 (C-C motif chemokine receptor 5)
- CCRL2 (C-C motif chemokine receptor like 2)
- CD14 (CD14 molecule)
- CD40 (CD40 molecule)
- CD68 (CD68 molecule)
- CLEC4E (C-type lectin domain family 4 member E)
- CLEC5A (C-type lectin domain containing 5A)
- COXFA4L3 (cytochrome c oxidase associated subunit FA4L3)
- CTSB (cathepsin B)
- CTSS (cathepsin S)
- CXCL1 (C-X-C motif chemokine ligand 1)
- CXCL10 (C-X-C motif chemokine ligand 10)
- CXCL2 (C-X-C motif chemokine ligand 2)
- CXCL3 (C-X-C motif chemokine ligand 3)
- CXCL5 (C-X-C motif chemokine ligand 5)
- CXCL6 (C-X-C motif chemokine ligand 6)
- CXCL8 (C-X-C motif chemokine ligand 8)
- DDX60L (DExD/H-box 60 like)
- EPSTI1 (epithelial stromal interaction 1)
- FCER1G (Fc epsilon receptor Ig)
- FPR1 (formyl peptide receptor 1)
- FPR2 (formyl peptide receptor 2)
- FPR3 (formyl peptide receptor 3)
- G0S2 (G0/G1 switch 2)
- GBP1 (guanylate binding protein 1)
- GBP2 (guanylate binding protein 2)
- GBP3 (guanylate binding protein 3)
- GLIPR1 (GLI pathogenesis related 1)
- GPR84 (G protein-coupled receptor 84)
- HLA-E (major histocompatibility complex, class I, E)
- ICAM1 (intercellular adhesion molecule 1)
- IDO1 (indoleamine 2,3-dioxygenase 1)
- IFIT3 (interferon induced protein with tetratricopeptide repeats 3)
- IFNGR1 (interferon gamma receptor 1)
- IL1B (interleukin 1 beta)
- IL1R2 (interleukin 1 receptor type 2)
- IL1RN (interleukin 1 receptor antagonist)
- IL6 (interleukin 6)
- IL7R (interleukin 7 receptor)
- IRAK2 (interleukin 1 receptor associated kinase 2)
- IRAK3 (interleukin 1 receptor associated kinase 3)
- IRF1 (interferon regulatory factor 1)
- LY96 (lymphocyte antigen 96)
- LYZ (lysozyme)
- MMP9 (matrix metallopeptidase 9)
- MVP (major vault protein)
- NCF2 (neutrophil cytosolic factor 2)
- NFKBIA (NFKB inhibitor alpha)
- NFKBIZ (NFKB inhibitor zeta)
- NUMB (NUMB endocytic adaptor protein)
- OAS1 (2'-5'-oligoadenylate synthetase 1)
- PLAUR (plasminogen activator, urokinase receptor)
- PLSCR1 (phospholipid scramblase 1)
- PRDM1 (PR/SET domain 1)
- PTAFR (platelet activating factor receptor)
- PTGS2 (prostaglandin-endoperoxide synthase 2)
- SAT1 (spermidine/spermine N1-acetyltransferase 1)
- SERPINA1 (serpin family A member 1)
- SERPINB1 (serpin family B member 1)
- SERPINB2 (serpin family B member 2)
- SIGLEC9 (sialic acid binding Ig like lectin 9)
- SLAMF7 (SLAM family member 7)
- SLAMF8 (SLAM family member 8)
- SLC15A3 (solute carrier family 15 member 3)
- SLC7A7 (solute carrier family 7 member 7)
- SOD2 (superoxide dismutase 2)
- SRGN (serglycin)
- THY1 (Thy-1 cell surface antigen)
- TLR2 (toll like receptor 2)
- TLR8 (toll like receptor 8)
- TNFAIP2 (TNF alpha induced protein 2)
- TNFAIP3 (TNF alpha induced protein 3)
- TNFAIP6 (TNF alpha induced protein 6)
- TNFRSF1B (TNF receptor superfamily member 1B)
- TNFRSF9 (TNF receptor superfamily member 9)
- TNFSF10 (TNF superfamily member 10)
- TNFSF13B (TNF superfamily member 13b)
- TNIP3 (TNFAIP3 interacting protein 3)
- TREM1 (triggering receptor expressed on myeloid cells 1)
- TYMP (thymidine phosphorylase)
- TYROBP (transmembrane immune signaling adaptor TYROBP)
- VNN1 (vanin 1)
